Structure: dopaminergic PAM neuron 8
Species: Drosophila melanogaster
Database: Alliance of Genome Resources curated wild-type expression
Description: A dopaminergic neuron of the PAM cluster that has presynapses in the gamma lobe slice 4, with no dendritic innervation in the mushroom body (Aso et al., 2014). There are around 26 of these cells per hemisphere (Li et al., 2020). It is involved in assigning water value to odors during associative learning (Lin et al., 2014).
Identifier: FBbt:00111020
Synonyms: PAM-08; PAM-gamma4; PAM08
Parent terms: is a adult dopaminergic PAM neuron

Genes expressed here (1):
- Oamb (Octopamine receptor in mushroom bodies): (adult stage, in situ reporter) PMID:25262493; (adult stage, in situ reporter) PMID:28504254
